Disease: disease of cellular proliferation
Species: Mus musculus
Database: Alliance of Genome Resources disease annotations
Description: A disease that is characterized by abnormally rapid cell division.
Identifier: DOID:14566
Synonyms: cell process disease; malignancies; malignancy; neoplasia; neoplasias; neoplasm
Parent terms: is a disease
Child terms with annotated genes: pre-malignant neoplasm (200); benign neoplasm (770); X-linked immunodeficiency with magnesium defect, Epstein-Barr virus infection, and neoplasia (1); cancer (2639); Multiple Primary Neoplasms (19); Tumor Predisposition Syndrome (4); Neoplasms by Histologic Type (2076); Experimental Neoplasms (2); Neoplasms by Site (2454); Hereditary Neoplastic Syndromes (179); Neoplastic Pregnancy Complications (27); Paraneoplastic Syndromes (26); Cysts (82)
Further genes annotated only to more specific terms: 2468
Evidence codes: IEA electronic annotation

Associated genes (363):
- Abcb11: implicated via orthology, IEA based on Abcb11 (Rno)
- Abcb1a: marker via orthology, IEA based on ABCB1 (Hsa)
- Abcb1b (ATP-binding cassette, sub-family B member 1B): marker via orthology, IEA based on Abcb1b (Rno); IEA based on ABCB1 (Hsa)
- Acod1: marker via orthology, IEA based on ACOD1 (Hsa)
- Acsbg1 (acyl-CoA synthetase bubblegum family member 1): implicated via orthology, IEA based on ACSBG1 (Hsa)
- Acvr2a: marker via orthology, IEA based on ACVR2A (Hsa)
- Adgrb1: marker via orthology, IEA based on ADGRB1 (Hsa)
- Adipoq: marker via orthology, IEA based on Adipoq (Rno)
- Adsl: marker via orthology, IEA based on Adsl (Rno)
- Afp: marker via orthology, IEA based on AFP (Hsa)
- Agps: implicated via orthology, IEA based on Agps (Rno)
- Agt: implicated via orthology, IEA based on AGT (Hsa), Agt (Rno)
- Agtr1a: marker via orthology, IEA based on Agtr1a (Rno)
- Akirin2: implicated via orthology, IEA based on Akirin2 (Rno)
- Akt2: implicated via orthology, IEA based on AKT2 (Hsa)
- Alcam: marker via orthology, IEA based on Alcam (Rno)
- Alox5ap: marker via orthology, IEA based on Alox5ap (Rno)
- Alpl: marker via orthology, IEA based on ALPL (Hsa)
- Angpt1: marker via orthology, IEA based on Angpt1 (Rno)
- Antxr1: implicated via orthology, IEA based on ANTXR1 (Hsa)
- Anxa1: implicated via orthology, IEA based on ANXA1 (Hsa), Anxa1 (Rno) | marker via orthology, IEA based on Anxa1 (Rno)
- Anxa7: marker via orthology, IEA based on ANXA7 (Hsa)
- Apaf1: implicated via orthology, IEA based on Apaf1 (Rno)
- Ar: marker via orthology, IEA based on Ar (Rno)
- Areg: marker via orthology, IEA based on Areg (Rno)
- Arhgap5 (Rho GTPase activating protein 5): marker via orthology, IEA based on Arhgap5 (Rno)
- Arrb2: marker via orthology, IEA based on Arrb2 (Rno)
- Atm: implicated via orthology, IEA based on Atm (Rno)
- Atr: implicated via orthology, IEA based on ATR (Hsa)
- Azin1: implicated via orthology, IEA based on AZIN1 (Hsa)
- Bad: implicated via orthology, IEA based on Bad (Rno) | marker via orthology, IEA based on Bad (Rno)
- Bap1: implicated via orthology, IEA based on BAP1 (Hsa)
- Bax (BCL2-associated X protein): implicated via orthology, IEA based on Bax (Rno) | marker via orthology, IEA based on BAX (Hsa); IEA based on Bax (Rno)
- Bcl2 (B cell leukemia/lymphoma 2): implicated via orthology, IEA based on Bcl2 (Rno) | marker via orthology, IEA based on BCL2 (Hsa)
- Bcl2l1: implicated via orthology, IEA based on Bcl2l1 (Rno)
- Birc5: marker via orthology, IEA based on BIRC5 (Hsa), Birc5 (Rno)
- Bmp6: implicated via orthology, IEA based on BMP6 (Hsa)
- Bmp7: marker via orthology, IEA based on BMP7 (Hsa)
- Braf: implicated via orthology, IEA based on BRAF (Hsa)
- Brca1: implicated via orthology, IEA based on BRCA1 (Hsa) | marker via orthology, IEA based on Brca1 (Rno)
- Brd4: implicated via orthology, IEA based on BRD4 (Hsa)
- Ca9: marker via orthology, IEA based on Ca9 (Rno)
- Cab39: implicated via orthology, IEA based on CAB39 (Hsa)
- Cacybp: marker via orthology, IEA based on CACYBP (Hsa)
- Cad: marker via orthology, IEA based on Cad (Rno)
- Calml3 (calmodulin-like 3): implicated via orthology, IEA based on CALML3 (Hsa)
- Cap1: marker via orthology, IEA based on CAP1 (Hsa)
- Casp3: marker via orthology, IEA based on Casp3 (Rno); IEA based on CASP3 (Hsa) | implicated via orthology, IEA based on Casp3 (Rno)
- Casp7 (caspase 7): implicated via orthology, IEA based on CASP7 (Hsa), Casp7 (Rno)
- Casp8: marker via orthology, IEA based on Casp8 (Rno)
- Casp9: implicated via orthology, IEA based on Casp9 (Rno) | marker via orthology, IEA based on Casp9 (Rno)
- Cav1: implicated via orthology, IEA based on CAV1 (Hsa)
- Cbx4 (chromobox 4): implicated via orthology, IEA based on CBX4 (Hsa)
- Cbx5: implicated via orthology, IEA based on CBX5 (Hsa)
- Ccna2: marker via orthology, IEA based on CCNA2 (Hsa)
- Ccnb1: marker via orthology, IEA based on Ccnb1 (Rno)
- Ccnd1: marker via orthology, IEA based on CCND1 (Hsa), Ccnd1 (Rno)
- Ccnd2: marker via orthology, IEA based on CCND2 (Hsa)
- Ccnd3: marker via orthology, IEA based on Ccnd3 (Rno)
- Ccne1: marker via orthology, IEA based on CCNE1 (Hsa), Ccne1 (Rno)
- Ccnh: marker via orthology, IEA based on Ccnh (Rno)
- Ccr5: implicated via orthology, IEA based on CCR5 (Hsa)
- Cd274 (CD274 antigen): marker via orthology, IEA based on CD274 (Hsa) | implicated via orthology, IEA based on Cd274 (Rno)
- Cd44: marker via orthology, IEA based on CD44 (Hsa)
- Cd82: implicated via orthology, IEA based on CD82 (Hsa) | marker via orthology, IEA based on CD82 (Hsa), Cd82 (Rno)
- Cd86: marker via orthology, IEA based on Cd86 (Rno)
- Cdc25a: implicated via orthology, IEA based on CDC25A (Hsa)
- Cdh1: marker via orthology, IEA based on CDH1 (Hsa)
- Cdh13: implicated via orthology, IEA based on CDH13 (Hsa)
- Cdk4: marker via orthology, IEA based on CDK4 (Hsa), Cdk4 (Rno)
- Cdkn1a: marker via orthology, IEA based on CDKN1A (Hsa), Cdkn1a (Rno)
- Cdkn1b: marker via orthology, IEA based on Cdkn1b (Rno)
- Cdkn1c: marker via orthology, IEA based on Cdkn1c (Rno)
- Cdkn2a: marker via orthology, IEA based on Cdkn2a (Rno) | implicated via orthology, IEA based on CDKN2A (Hsa)
- Cdkn2b: implicated via orthology, IEA based on CDKN2A (Hsa)
- Cga: marker via orthology, IEA based on CGA (Hsa)
- Chaf1b: marker via orthology, IEA based on CHAF1B (Hsa)
- Chek1: marker via orthology, IEA based on CHEK1 (Hsa)
- Cldn7: implicated via orthology, IEA based on Cldn7 (Rno)
- Clu: implicated via orthology, IEA based on CLU (Hsa)
- Col18a1: implicated via orthology, IEA based on Col18a1 (Rno)
- Cops5: marker via orthology, IEA based on Cops5 (Rno)
- Cps1: marker via orthology, IEA based on Cps1 (Rno)
- Csf1: implicated via orthology, IEA based on CSF1 (Hsa)
- Csf1r: marker via orthology, IEA based on CSF1R (Hsa)
- Csn2: marker via orthology, IEA based on Csn2 (Rno)
- Csn3: marker via orthology, IEA based on Csn3 (Rno)
- Csnk2a1: marker via orthology, IEA based on Csnk2a1 (Rno)
- Cst3: marker via orthology, IEA based on CST3 (Hsa)
- Ctcf (CCCTC-binding factor): implicated via orthology, IEA based on CTCF (Hsa)
- Ctla4: implicated via orthology, IEA based on CTLA4 (Hsa)
- Ctnnb1: marker via orthology, IEA based on CTNNB1 (Hsa)
- Ctsb: marker via orthology, IEA based on CTSB (Hsa)
- Ctsd (cathepsin D): marker via orthology, IEA based on CTSD (Hsa)
- Ctsh: marker via orthology, IEA based on CTSH (Hsa)
- Cx3cr1: marker via orthology, IEA based on CX3CR1 (Hsa)
- Cxcl12: marker via orthology, IEA based on CXCL12 (Hsa)
- Cxcr4: implicated via orthology, IEA based on CXCR4 (Hsa) | marker via orthology, IEA based on CXCR4 (Hsa)
- Cyp1a1: marker via orthology, IEA based on Cyp1a1 (Rno)
- Dab2ip: marker via orthology, IEA based on DAB2IP (Hsa)
- Daxx: implicated via orthology, IEA based on DAXX (Hsa)
- Dcn: implicated via orthology, IEA based on DCN (Hsa)
- Ddr1: implicated via orthology, IEA based on DDR1 (Hsa) | marker via orthology, IEA based on DDR1 (Hsa)
- Ddx3x: implicated via orthology, IEA based on DDX3X (Hsa)
- Dhfr: marker via orthology, IEA based on Dhfr (Rno)
- Dhodh: marker via orthology, IEA based on Dhodh (Rno)
- Dio1 (deiodinase, iodothyronine, type I): implicated via orthology, IEA based on Dio1 (Rno)
- Dnmt1: implicated via orthology, IEA based on Dnmt1 (Rno)
- Dnmt3a: implicated via orthology, IEA based on Dnmt3a (Rno)
- Dnmt3b: implicated via orthology, IEA based on DNMT3B (Hsa) | marker via orthology, IEA based on Dnmt3b (Rno)
- Dpyd: implicated via orthology, IEA based on DPYD (Hsa)
- Dtymk: marker via orthology, IEA based on Dtymk (Rno)
- Dusp1: marker via orthology, IEA based on DUSP1 (Hsa)
- E2f1: marker via orthology, IEA based on E2F1 (Hsa)
- Efnb2: marker via orthology, IEA based on EFNB2 (Hsa)
- Egfr: implicated via orthology, IEA based on EGFR (Hsa)
- Ehmt2: implicated via orthology, IEA based on EHMT2 (Hsa)
- Eno2: marker via orthology, IEA based on Eno2 (Rno)
- Epcam: implicated via orthology, IEA based on Epcam (Rno)
- Ephx1 (epoxide hydrolase 1, microsomal): marker via orthology, IEA based on Ephx1 (Rno)
- Epo: implicated via orthology, IEA based on Epo (Rno)
- Epor: implicated via orthology, IEA based on Epor (Rno)
- Erbb2 (erb-b2 receptor tyrosine kinase 2): implicated via orthology, IEA based on ERBB2 (Hsa), Erbb2 (Rno)
- Erbb3: marker via orthology, IEA based on ERBB3 (Hsa) | implicated via orthology, IEA based on ERBB3 (Hsa)
- Erbb4: implicated via orthology, IEA based on ERBB4 (Hsa) | marker via orthology, IEA based on ERBB4 (Hsa)
- Ercc1: marker via orthology, IEA based on ERCC1 (Hsa)
- Ercc2: marker via orthology, IEA based on ERCC2 (Hsa)
- Esr1: marker via orthology, IEA based on Esr1 (Rno)
- Esr2: marker via orthology, IEA based on Esr2 (Rno)
- Ezh2: marker via orthology, IEA based on EZH2 (Hsa)
- F11r: marker via orthology, IEA based on F11R (Hsa)
- F2: marker via orthology, IEA based on F2 (Hsa)
- F7: marker via orthology, IEA based on F7 (Rno)
- Fas: marker via orthology, IEA based on FAS (Hsa)
- Fasl: marker via orthology, IEA based on FASLG (Hsa)
- Fbxo10: marker via orthology, IEA based on Fbxo10 (Rno)
- Fgf10: marker via orthology, IEA based on Fgf10 (Rno)
- Fhit: marker via orthology, IEA based on FHIT (Hsa)
- Fn1: marker via orthology, IEA based on FN1 (Hsa)
- Frmpd1: marker via orthology, IEA based on Frmpd1 (Rno)
- Fscn1: marker via orthology, IEA based on FSCN1 (Hsa)
- Fzr1: implicated via orthology, IEA based on CDH1 (Sce)
- Gh: implicated via orthology, IEA based on Gh1 (Rno)
- Gjb1: marker via orthology, IEA based on Gjb1 (Rno)
- Gjb2: marker via orthology, IEA based on Gjb2 (Rno)
- Gmps: implicated via orthology, IEA based on GMPS (Hsa)
- Gnpnat1: implicated via orthology, IEA based on Gnpnat1 (Rno)
- Gsk3b: implicated via orthology, IEA based on Gsk3b (Rno)
- Gsn: marker via orthology, IEA based on Gsn (Rno)
- Gstp1: marker via orthology, IEA based on Gstp1 (Rno)
- Gstp2: marker via orthology, IEA based on Gstp1 (Rno)
- H19: implicated via orthology, IEA based on H19 (Hsa)
- H2-Eb1: implicated via orthology, IEA based on HLA-DRB1 (Hsa)
- H2-Eb2: implicated via orthology, IEA based on HLA-DRB1 (Hsa)
- Habp2: implicated via orthology, IEA based on Habp2 (Rno)
- Hat1: marker via orthology, IEA based on Hat1 (Rno)
- Havcr2: implicated via orthology, IEA based on HAVCR2 (Hsa)
- Hgf: implicated via orthology, IEA based on HGF (Hsa)
- Hif1a: implicated via orthology, IEA based on Hif1a (Rno)
- Hmox1: implicated via orthology, IEA based on Hmox1 (Rno)
- Hp: implicated via orthology, IEA based on Hp (Rno)
- Hras: implicated via orthology, IEA based on Hras (Rno)
- Hspa8 (heat shock protein family A (Hsp70) member 8): implicated via orthology, IEA based on Hspa8 (Rno)
- Htr2c: marker via orthology, IEA based on Htr2c (Rno)
- Icam1: marker via orthology, IEA based on ICAM1 (Hsa)
- Igf1 (insulin-like growth factor 1): marker via orthology, IEA based on IGF1 (Hsa)
- Igf1r: marker via orthology, IEA based on IGF1R (Hsa)
- Igf2: marker via orthology, IEA based on Igf2 (Rno)
- Igf2r: implicated via orthology, IEA based on Igf2r (Rno)
- Ikzf1: implicated via orthology, IEA based on IKZF1 (Hsa)
- Il10: implicated via orthology, IEA based on IL10 (Hsa)
- Il18 (interleukin 18): marker via orthology, IEA based on IL18 (Hsa)
- Il18bp (interleukin 18 binding protein): marker via orthology, IEA based on Il18bp (Rno)
- Il1rn: implicated via orthology, IEA based on IL1RN (Hsa)
- Il2: implicated via orthology, IEA based on IL2 (Hsa)
- Il6: implicated via orthology, IEA based on IL6 (Hsa)
- Ilk: implicated via orthology, IEA based on ILK (Hsa)
- Inha: implicated via orthology, IEA based on INHA (Hsa)
- Insr: marker via orthology, IEA based on Insr (Rno)
- Itgav: implicated via orthology, IEA based on ITGAV (Hsa)
- Itgb3: implicated via orthology, IEA based on ITGB3 (Hsa) | marker via orthology, IEA based on Itgb3 (Rno)
- Jak1: implicated via orthology, IEA based on hop (Dme)
- Jak2: implicated via orthology, IEA based on JAK2 (Hsa), hop (Dme)
- Jak3: implicated via orthology, IEA based on hop (Dme)
- Jup: marker via orthology, IEA based on JUP (Hsa)
- Kat6a: marker via orthology, IEA based on Kat6a (Rno)
- Kdm6a: marker via orthology, IEA based on KDM6A (Hsa)
- Kdr (kinase insert domain protein receptor): marker via orthology, IEA based on KDR (Hsa) | implicated via orthology, IEA based on KDR (Hsa), Kdr (Rno)
- Kif2c: marker via orthology, IEA based on KIF2C (Hsa)
- Kiss1: implicated via orthology, IEA based on KISS1 (Hsa)
- Kit: implicated via orthology, IEA based on KIT (Hsa), Kit (Rno)
- Kmt2b: marker via orthology, IEA based on KMT2B (Hsa)
- Kmt2d: implicated via orthology, IEA based on KMT2D (Hsa)
- Kras: implicated via orthology, IEA based on KRAS (Hsa) | marker via orthology, IEA based on Kras (Rno)
- Krt14: marker via orthology, IEA based on Krt14 (Rno)
- Krt20: marker via orthology, IEA based on KRT20 (Hsa)
- Krt7: marker via orthology, IEA based on Krt7 (Rno)
- L1cam: implicated via orthology, IEA based on L1CAM (Hsa)
- Lamc2: implicated via orthology, IEA based on LAMC2 (Hsa)
- Ldha (lactate dehydrogenase A): implicated via orthology, IEA based on Ldha (Rno)
- Lef1: marker via orthology, IEA based on LEF1 (Hsa)
- Lep: marker via orthology, IEA based on Lep (Rno)
- Lhcgr: implicated via orthology, IEA based on Lhcgr (Rno)
- Lnpep: marker via orthology, IEA based on Lnpep (Rno)
- Lrp6: marker via orthology, IEA based on LRP6 (Hsa)
- Macc1: marker via orthology, IEA based on MACC1 (Hsa)
- Map2k1: marker via orthology, IEA based on Map2k1 (Rno)
- Map2k3: implicated via orthology, IEA based on MAP2K3 (Hsa)
- Map2k4 (mitogen-activated protein kinase kinase 4): marker via orthology, IEA based on MAP2K4 (Hsa)
- Map3k8: implicated via orthology, IEA based on MAP3K8 (Hsa)
- Mapk1: implicated via orthology, IEA based on Mapk1 (Rno)
- Mapk3: implicated via orthology, IEA based on Mapk3 (Rno)
- Mapk9 (mitogen-activated protein kinase 9): marker via orthology, IEA based on MAPK9 (Hsa)
- Mbd4: implicated via orthology, IEA based on MBD4 (Hsa)
- Met (met proto-oncogene, receptor tyrosine kinase): marker via orthology, IEA based on MET (Hsa)
- Mir136: implicated via orthology, IEA based on MIR136 (Hsa)
- Mir152: marker via orthology, IEA based on MIR152 (Hsa)
- Mir155: implicated via orthology, IEA based on MIR155 (Hsa)
- Mir193a (microRNA 193a): implicated via orthology, IEA based on MIR193A (Hsa)
- Mir224: marker via orthology, IEA based on MIR224 (Hsa)
- Mir31: implicated via orthology, IEA based on MIR31 (Hsa)
- Mir335: implicated via orthology, IEA based on MIR335 (Hsa)
- Mir494: marker via orthology, IEA based on MIR494 (Hsa)
- Mki67: marker via orthology, IEA based on MKI67 (Hsa)
- Mlh1: implicated via orthology, IEA based on MLH1 (Hsa)
- Mmp13: marker via orthology, IEA based on MMP13 (Hsa)
- Mmp1a: implicated via orthology, IEA based on MMP1 (Hsa)
- Mmp1b (matrix metallopeptidase 1b (interstitial collagenase)): implicated via orthology, IEA based on MMP1 (Hsa)
- Mmp2: marker via orthology, IEA based on MMP2 (Hsa), Mmp2 (Rno); IEA based on MMP2 (Hsa)
- Mmp3 (matrix metallopeptidase 3): implicated via orthology, IEA based on Mmp3 (Rno)
- Mmp9: marker via orthology, IEA based on MMP9 (Hsa), Mmp9 (Rno); IEA based on MMP9 (Hsa)
- Msh2: marker via orthology, IEA based on MSH2 (Hsa)
- Msh6: implicated via orthology, IEA based on MSH6 (Hsa)
- Mtor (mechanistic target of rapamycin kinase): implicated via orthology, IEA based on Mtor (Rno)
- Muc1: implicated via orthology, IEA based on MUC1 (Hsa) | marker via orthology, IEA based on MUC1 (Hsa)
- Muc4 (mucin 4): implicated via orthology, IEA based on Muc4 (Rno)
- Muc5ac (mucin 5, subtypes A and C, tracheobronchial/gastric): marker via orthology, IEA based on MUC5AC (Hsa)
- Muc6: marker via orthology, IEA based on MUC6 (Hsa)
- Myc (Myc proto-oncogene, bHLH transcription factor): marker via orthology, IEA based on Myc (Rno)
- Myh8: implicated via orthology, IEA based on MYH8 (Hsa)
- Nfe2l2: marker via orthology, IEA based on Nfe2l2 (Rno)
- Nfkb1: marker via orthology, IEA based on NFKB1 (Hsa)
- Nfkbia (nuclear factor of kappa light polypeptide gene enhancer in B cells inhibitor, alpha): implicated via orthology, IEA based on NFKBIA (Hsa)
- Nme1: marker via orthology, IEA based on NME1 (Hsa)
- Nme2: implicated via orthology, IEA based on Nme2 (Rno) | marker via orthology, IEA based on NME2 (Hsa)
- Nos2: marker via orthology, IEA based on NOS2 (Hsa), Nos2 (Rno); IEA based on NOS2 (Hsa)
- Nos3: marker via orthology, IEA based on NOS3 (Hsa) | implicated via orthology, IEA based on NOS3 (Hsa)
- Notch1 (notch 1): marker via orthology, IEA based on Notch1 (Rno)
- Notch4: implicated via orthology, IEA based on NOTCH4 (Hsa)
- Nqo1: marker via orthology, IEA based on Nqo1 (Rno)
- Nras: implicated via orthology, IEA based on NRAS (Hsa)
- Nudt1 (nudix hydrolase 1): marker via orthology, IEA based on Nudt1 (Rno)
- Orai1: implicated via orthology, IEA based on ORAI1 (Hsa)
- Pak4: implicated via orthology, IEA based on PAK4 (Hsa)
- Parp1 (poly (ADP-ribose) polymerase family, member 1): implicated via orthology, IEA based on Parp1 (Rno)
- Pbp2: marker via orthology, IEA based on PEBP1 (Hsa)
- Pcdh1: implicated via orthology, IEA based on PCDH1 (Hsa)
- Pcna (proliferating cell nuclear antigen): marker via orthology, IEA based on PCNA (Hsa); IEA based on PCNA (Hsa), Pcna (Rno)
- Pcp4 (Purkinje cell protein 4): marker via orthology, IEA based on Pcp4 (Rno)
- Pdgfa: marker via orthology, IEA based on Pdgfa (Rno)
- Pdgfb: marker via orthology, IEA based on PDGFB (Hsa)
- Pdgfra (platelet derived growth factor receptor, alpha polypeptide): marker via orthology, IEA based on PDGFRA (Hsa)
- Pdgfrb: marker via orthology, IEA based on PDGFRB (Hsa)
- Pdpn: marker via orthology, IEA based on PDPN (Hsa)
- Pebp1: marker via orthology, IEA based on PEBP1 (Hsa)
- Pemt: marker via orthology, IEA based on Pemt (Rno)
- Phb1: marker via orthology, IEA based on Phb1 (Rno)
- Pik3ca: implicated via orthology, IEA based on PIK3CA (Hsa)
- Pik3r3: implicated via orthology, IEA based on PIK3R3 (Hsa)
- Pin1: marker via orthology, IEA based on Pin1 (Rno)
- Pin1rt1: marker via orthology, IEA based on Pin1 (Rno)
- Plau: implicated via orthology, IEA based on Plau (Rno)
- Plaur: marker via orthology, IEA based on PLAUR (Hsa) | implicated via orthology, IEA based on Plaur (Rno)
- Plcl1: marker via orthology, IEA based on Plcl1 (Rno)
- Plk2: marker via orthology, IEA based on Plk2 (Rno)
- Plod2: implicated via orthology, IEA based on PLOD2 (Hsa)
- Pot1a: implicated via orthology, IEA based on POT1 (Hsa)
- Pot1b: implicated via orthology, IEA based on POT1 (Hsa)
- Ppp2ca (protein phosphatase 2 (formerly 2A), catalytic subunit, alpha isoform): marker via orthology, IEA based on Ppp2ca (Rno)
- Prl: marker via orthology, IEA based on Prl (Rno)
- Prlr: marker via orthology, IEA based on Prlr (Rno)
- Prss8: marker via orthology, IEA based on PRSS8 (Hsa)
- Ptch1: marker via orthology, IEA based on PTCH1 (Hsa)
- Ptgr1: marker via orthology, IEA based on Ptgr1 (Rno)
- Ptgs2: implicated via orthology, IEA based on PTGS2 (Hsa), Ptgs2 (Rno)
- Ptk2: implicated via orthology, IEA based on Ptk2 (Rno)
- Rad51: marker via orthology, IEA based on Rad51 (Rno)
- Rad52 (RAD52 homolog, DNA repair protein): implicated via orthology, IEA based on RAD52 (Hsa)
- Rad54l (RAD54 like (S. cerevisiae)): implicated via orthology, IEA based on RAD54L (Hsa)
- Rbp1: marker via orthology, IEA based on Rbp1 (Rno)
- Rbp4: marker via orthology, IEA based on Rbp4 (Rno)
- Rhoa: marker via orthology, IEA based on RHOA (Hsa)
- Rhoc: marker via orthology, IEA based on RHOC (Hsa)
- Rida: marker via orthology, IEA based on Rida (Rno)
- Rit1: implicated via orthology, IEA based on RIT1 (Hsa)
- Rnpep (arginyl aminopeptidase (aminopeptidase B)): marker via orthology, IEA based on Rnpep (Rno)
- Rock1: marker via orthology, IEA based on ROCK1 (Hsa)
- Rrm1: marker via orthology, IEA based on Rrm1 (Rno)
- Runx1: marker via orthology, IEA based on Runx1 (Rno)
- Rxra: marker via orthology, IEA based on Rxra (Rno)
- Serpina1a: marker via orthology, IEA based on Serpina1 (Rno)
- Serpina1b (serine (or cysteine) preptidase inhibitor, clade A, member 1B): marker via orthology, IEA based on Serpina1 (Rno)
- Serpina1c: marker via orthology, IEA based on Serpina1 (Rno)
- Serpina1d: marker via orthology, IEA based on Serpina1 (Rno)
- Serpina1e: marker via orthology, IEA based on Serpina1 (Rno)
- Serpinc1: implicated via orthology, IEA based on SERPINC1 (Hsa)
- Serpinf1: marker via orthology, IEA based on SERPINF1 (Hsa), Serpinf1 (Rno)
- Setd2: marker via orthology, IEA based on Setd2 (Rno)
- Shc1: marker via orthology, IEA based on Shc1 (Rno) | implicated via orthology, IEA based on Shc1 (Rno)
- Six1: implicated via orthology, IEA based on SIX1 (Hsa)
- Slc3a2: marker via orthology, IEA based on SLC3A2 (Hsa)
- Slc7a5: marker via orthology, IEA based on SLC7A5 (Hsa), Slc7a5 (Rno)
- Slco1b2: marker via orthology, IEA based on Slco1b2 (Rno)
- Smad4: implicated via orthology, IEA based on SMAD4 (Hsa)
- Smo: marker via orthology, IEA based on SMO (Hsa)
- Sncg: implicated via orthology, IEA based on SNCG (Hsa)
- Snrpb2: marker via orthology, IEA based on SNRPB2 (Hsa)
- Snx9: marker via orthology, IEA based on Snx9 (Rno)
- Socs1: implicated via orthology, IEA based on SOCS1 (Hsa)
- Sox2: marker via orthology, IEA based on Sox2 (Rno)
- Sox30: marker via orthology, IEA based on SOX30 (Hsa)
- Spa17: marker via orthology, IEA based on SPA17 (Hsa)
- Spp1: implicated via orthology, IEA based on SPP1 (Hsa)
- Src: marker via orthology, IEA based on SRC (Hsa)
- Srsf2: marker via orthology, IEA based on SRSF2 (Hsa)
- Srsf5: marker via orthology, IEA based on SRSF5 (Hsa)
- Srsf6: marker via orthology, IEA based on SRSF6 (Hsa)
- St14: marker via orthology, IEA based on ST14 (Hsa)
- Stat3: implicated via orthology, IEA based on STAT3 (Hsa) | marker via orthology, IEA based on STAT3 (Hsa), Stat3 (Rno)
- Stat5a (signal transducer and activator of transcription 5A): marker via orthology, IEA based on Stat5a (Rno); IEA based on STAT5A (Hsa)
- Stc2: marker via orthology, IEA based on Stc2 (Rno)
- Stim1 (stromal interaction molecule 1): implicated via orthology, IEA based on STIM1 (Hsa)
- Sult1e1: marker via orthology, IEA based on Sult1e1 (Rno)
- Syt13: implicated via orthology, IEA based on Syt13 (Rno)
- Tcf3: implicated via orthology, IEA based on TCF3 (Hsa)
- Tfpi: marker via orthology, IEA based on TFPI (Hsa)
- Tgfa: marker via orthology, IEA based on Tgfa (Rno)
- Tgfbr1: implicated via orthology, IEA based on TGFBR1 (Hsa)
- Tgfbr2: implicated via orthology, IEA based on TGFBR2 (Hsa)
- Thbs1: marker via orthology, IEA based on Thbs1 (Rno)
- Timp1: marker via orthology, IEA based on TIMP1 (Hsa)
- Timp2 (tissue inhibitor of metalloproteinase 2): implicated via orthology, IEA based on TIMP2 (Hsa)
- Tnc: marker via orthology, IEA based on TNC (Hsa)
- Tnf: implicated via orthology, IEA based on TNF (Hsa)
- Tnfrsf11a: marker via orthology, IEA based on TNFRSF11A (Hsa)
- Tnfrsf11b: marker via orthology, IEA based on TNFRSF11B (Hsa)
- Trp53: implicated via orthology, IEA based on Tp53 (Rno)
- Ttr: marker via orthology, IEA based on TTR (Hsa)
- Txnip: marker via orthology, IEA based on Txnip (Rno)
- Tyk2: implicated via orthology, IEA based on hop (Dme)
- Tymp: marker via orthology, IEA based on TYMP (Hsa)
- Tyms: implicated via orthology, IEA based on TYMS (Hsa); IEA based on Tyms (Rno)
- Tyr: marker via orthology, IEA based on TYR (Hsa)
- Ube2i: implicated via orthology, IEA based on UBE2I (Hsa)
- Vcam1: marker via orthology, IEA based on VCAM1 (Hsa)
- Vdr: implicated via orthology, IEA based on VDR (Hsa)
- Vegfa: implicated via orthology, IEA based on VEGFA (Hsa)
- Vim: marker via orthology, IEA based on VIM (Hsa) | implicated via orthology, IEA based on Vim (Rno)
- Wfdc17: marker via orthology, IEA based on Wfdc18 (Rno)
- Wnt2: implicated via orthology, IEA based on WNT2 (Hsa)
- Xdh: marker via orthology, IEA based on Xdh (Rno)
- Xrcc1: implicated via orthology, IEA based on XRCC1 (Hsa)
- Zfhx3: implicated via orthology, IEA based on ZFHX3 (Hsa)
